GO term: negative regulation of plasma lipoprotein oxidation
Species: Macaca mulatta
Database: Gene Ontology annotations
Description: Any process that stops, prevents, or reduces the frequency, rate or extent of lipoprotein particle oxidation, occurring in the blood plasma.
Identifier: GO:0034445
Parent terms: is a regulation of plasma lipoprotein oxidation; is a negative regulation of cellular component organization; is a negative regulation of multicellular organismal process
Regulates: negatively regulates plasma lipoprotein particle oxidation
Aspect: biological process
Evidence codes: IEA electronic annotation

Genes annotated directly (2):
- APOA4 (apolipoprotein A4): involved in, IEA
- APOM (apolipoprotein M): involved in, IEA
